microRNA set: Kcnt2
Species: Mus musculus
Database: miEAA, miRTarBase mature

microRNAs (2):
- mmu-miR-136-5p
- mmu-miR-301b-3p
